Organism: Homo sapiens
Source: Enrichr library PFOCR Pathways 2023
Set type: genes read from a pathway figure of a published paper
Resource: https://pfocr.wikipathways.org/

Genes (27):
RLF IRF7 IFI204 IFI209 HBZ IRF9 TYK2 IFI208 IFI203-PS IFI16 IFI213 MYD88 STAT1 CGAS CD28 TBK1 MNDAL IFI207 IFI205 IFI211 STAT2 IFI203 CD80 IRF3 IFI214
HBA-X IFI206

Gene list: PMC7080523 F4
Study: PMC7080523
